Organism: Homo sapiens
Source: Harmonizome dataset GeneRIF Biological Term Annotations
Set type: biological term
Association: gene-biological term associations from literature-supported statements describing functions of genes
Measurement: association by literature curation

Genes (26):
NEWENTRY, PARK7, S100B, HCRTR1, ADM, DEFA1, MBL2, FABP3, NFKB1, ELN, NPPB, CTNNB1, PRKN, MUC16, SLC4A1, MUC1, TNNT2, CRP, CFH, TRPC3, RNASE3, DPP4, CYP2C19, CD63, SCN2A,
DOCK9

Gene set: discharge
